Organism: Homo sapiens
Source: Enrichr library OMIM Disease
Set type: genes associated with a disease
Resource: http://www.omim.org/downloads

Genes (46):
ABHD12, BEST1, BFSP1, BFSP2, CCA1, CCNP, CCV, CHMP4B, CRYAA, CRYAB, CRYBA1, CRYBA4, CRYBB1, CRYBB2, CRYBB3, CRYGC, CRYGD, CRYGS, CTAA1, CTAA2, CTDP1, CTPL1, CTPP, CTRCT25, CTRCT28,
CTRCT35, DFCTRPS, EYA1, FLVCR2, FTL, FYCO1, GALK1, GCNT2, GJA3, GJA8, HSF4, LIM2, MAF, MCOPCT1, MIP, OPA3, PAX6, PITX3, SIX6, SLC16A12, SORD

Set: cataract
